Gene set: Chromosome 7 partial monosomy 7p
Species: Homo sapiens
Database: Enrichr library Rare Diseases AutoRIF ARCHS4 Predictions
Set type: genes associated with a disease
Resource: https://amp.pharm.mssm.edu/geneshot/

Genes (200):
PBX2, ANAPC2, KMT2B, PNPLA6, TMEM127, BAG6, SRRM2, PPP1R18, FBRS, CHMP4B, RARA, CNOT3, FCGRT, CABIN1, PKN1, ELF4, GMIP, TGFB1, ENGASE, ZYX, ISY1-RAB43, CCDC71, PPP6R1, CCAR2, SF3A2,
ERF, PLEKHO2, RAPGEF1, TRAPPC14, EHBP1L1, CORO7, RUSF1, SUN2, ZNF865, TYK2, XAB2, SBF1, GRAMD1A, TAOK2, MXD4, KCNAB2, PACS1, TMEM259, KLF13, INTS1, HDAC7, HDAC10, NOP53, LRCH4, SRCAP,
RAB43, SIPA1, CTDSP1, AP1B1, ARAP1, USP19, ARHGEF2, KLF16, FURIN, U2AF2, PPP6R2, TMC6, NCOR2, LGALS9, SLC66A2, REXO1, SMG5, SBNO2, ANXA11, ATP2A3, DGKZ, ARHGAP45, KDM2A, SDF4, TNFRSF14,
CLCN7, OGFR, AMDHD2, MAPKAPK2, TTYH3, ARRB2, SCAF1, ZNF316, TRABD, PCNX3, MLLT6, MOGS, INPPL1, KIAA2013, GRN, CRTC2, FMNL1, ABHD17A, ATXN2L, CLUH, ARHGAP4, APH1A, WDTC1, SF1, CHPF2,
ABCD1, TCIRG1, UBTF, INO80E, NEURL4, SLC38A10, CLASRP, BCL3, MAN2C1, SH3BP1, ZNF710, MED25, STK40, ZNF592, GRK2, TOM1, MAN2B1, UPF1, PARP10, RALGDS, RPTOR, NADK, PRR12, DNM2, PPP1R9B,
MAP3K11, RXRA, TNIP1, PRRC2A, LENG8, NUCB1, KHNYN, CAPN15, ATP13A1, GNAI2, ARHGEF18, LAPTM5, FAM53B, USF2, MINK1, SYMPK, EML3, ACIN1, VASP, PHRF1, ZMIZ2, KDM5C, GAA, ATXN7L3, TPCN1,
ZNF787, EFHD2, RIN3, SNRNP70, RAB35, STAT6, SEPTIN9, PPP1R12C, SZRD1, DOT1L, UNC93B1, ARHGEF1, GAK, WDR81, AKT1, REPIN1, GNB2, GRK6, HLA-A, DENND4B, ZSWIM8, SART1, ABCA7, CYBA, CSNK1G2,
MYO9B, BTBD2, CYTH1, NOP9, CTDNEP1, STRN4, SUPT6H, PLEKHM2, LAMP1, NELFB, CENPB, CIC, HNRNPUL1, AP5Z1, NDOR1, CSK, MGAT1, DCAF15, GRINA, RPS6KA1, SPI1, RAB5C, ARFGAP1, DPP7, MGRN1
